# cd40 receptor complex

Organism: Homo sapiens
Source: Harmonizome dataset COMPARTMENTS Curated Protein Localization Evidence Scores
Set type: cellular component
Association: protein-cellular component associations by integrating evidence from manual literature curation
Measurement: association by literature curation

A protein complex that contains at least CD40 (a cell surface receptor of the tumour necrosis factor receptor (TNFR) superfamily), and other signaling molecules. (Gene Ontology, GO_0035631)

Genes (11):
DIABLO, CHUK, CD40, IKBKB, BIRC2, RNF31, TRAF6, TRAF5, TRAF3, TRAF2, HTRA2
